Organism: Schizosaccharomyces pombe
Source: PomBase single-locus phenotype annotations

Genes whose perturbation gives this phenotype (1):
- ppc89 (protein Ppc89): ppc89+ (wild_type, Overexpression, cell growth assay) PMID:16775007; ppc89+ (wild_type, Overexpression, microscopy) PMID:38985524; ppc89-M+C(261-783) (partial_amino_acid_deletion, Overexpression, microscopy) PMID:38985524

Phenotype: enlarged mitotic spindle pole body
A physical cellular phenotype observed in the vegetative growth phase of the life cycle in which the mitotic spindle pole body is larger than normal.
Identifier: FYPO:0006431
Synonyms: enlarged mitotic SPB; enlarged spindle pole body during mitotic cell cycle; enlarged spindle pole body during vegetative growth
Parent terms: is a abnormal mitotic spindle pole body morphology
